Organism: Homo sapiens
Source: CellMarker 2.0
Tissue: Fetal brain
Condition: normal

Marker genes (1):
- VIM (vimentin): experiment (PMID 34161264)

Cell type: Neural progenitor cell, Fetal brain
Cell Ontology: CL:0011020
Papers: Early role for a Na +,K +-ATPase ( ATP1A3) in brain development. Proceedings of the National Academy of Sciences of the United States of America 2021 (PMID 34161264)
